myosin light chain binding
Bos taurus, Gene Ontology annotations

Binding to a light chain of a myosin complex.

Identifier: GO:0032027
Parent terms: is a myosin binding
Child terms with annotated genes: myosin VI light chain binding (1)
Aspect: molecular function
Evidence codes: IBA biological aspect of ancestor; IEA electronic annotation

Genes annotated directly (5):
- CXCR4 (C-X-C motif chemokine receptor 4): enables, IEA
- MYLK2 (myosin light chain kinase 2): enables, IBA
- MYO19 (myosin XIX): enables, IEA
- SPATA6 (spermatogenesis associated 6): enables, IEA; IBA
- SPATA6L (spermatogenesis associated 6 like): enables, IEA

Further genes annotated to more specific terms (1):
IQGAP3
